Organism: Mus musculus
Source: Alliance of Genome Resources curated wild-type expression
Aspect: anatomical structure
Further genes annotated only to more specific terms: 1137

Genes expressed here (8):
- Chrd (chordin): (TS23, RNA in situ) PMID:10767089
- Col2a1 (collagen, type II, alpha 1): (TS28, western) PMID:22248926; (TS28, RT-PCR) PMID:22248926
- Fgfr3 (fibroblast growth factor receptor 3): (TS24, RNA in situ) PMID:8432397
- Matn1 (matrilin 1, cartilage matrix protein): (TS24, RNA in situ) PMID:8665920
- Sox9 (SRY (sex determining region Y)-box 9): (TS25, immunohistochemistry) PMID:9119111
- Tgfb1 (transforming growth factor, beta 1): (TS24, RNA in situ) PMID:1723948
- Tgfb2 (transforming growth factor, beta 2): (TS24, RNA in situ) PMID:1723948
- Tgfb3 (transforming growth factor, beta 3): (TS24, RNA in situ) PMID:1723948

Structure: hindlimb skeleton
Identifier: EMAPA:32633
Parent terms: part of hindlimb; part of limb skeleton
Child terms with annotated genes: metatarsus (152); hindlimb phalanx (177); hindlimb long bone (1132); lower leg bone (455); patella (1); upper leg bone (949)
